von Willebrand disease
Homo sapiens, Human Protein Atlas

Genes (2):
- GP1BA (glycoprotein Ib platelet subunit alpha)
- VWF (von Willebrand factor)
